autosomal recessive limb-girdle muscular dystrophy type 2F
Caenorhabditis elegans, Alliance of Genome Resources disease annotations

An autosomal recessive limb-girdle muscular dystrophy that has material basis in mutation in the sarcoglycan-delta gene (SGCD).

Identifier: DOID:0110280
Synonyms: autosomal recessive limb-girdle muscular dystrophy 6; DELTA-SARCOGLYCANOPATHY; LGMD2F; LGMDR6; limb-girdle muscular dystrophy 2F; limb-girdle muscular dystrophy due to delta-sarcoglycan deficiency
Parent terms: is a autosomal recessive limb-girdle muscular dystrophy
Evidence codes: IEA electronic annotation

Associated genes (1):
- sgn-1 (Sarcoglycan complex subunit protein): implicated via orthology, IEA based on SGCD (Hsa), Sgcd (Mmu)
